Organism: Homo sapiens
Source: Enrichr library Jensen TISSUES
Set type: genes or proteins expressed in a tissue or cell type
Resource: http://tissues.jensenlab.org/

Genes (13):
SPIRE1, AICDA, UNG, IQSEC1, SH3GL2, SPIRE2, WASF2, PON1, PSD, LMNA, TENT4A, TIA1, WAC

Gene list: Wrc
